Organism: Candida tropicalis MYA-3404
Source: Gene Ontology annotations
Aspect: biological process
Evidence codes: IEA electronic annotation

Genes annotated directly (1):
- GDE1 (glycerophosphocholine phosphodiesterase): acts upstream of or within, IEA

GO term: glycerophospholipid catabolic process
The chemical reactions and pathways resulting in the breakdown of glycerophospholipids, any derivative of glycerophosphate that contains at least one O-acyl, O-alkyl, or O-alkenyl group attached to the glycerol residue.
Identifier: GO:0046475
Synonyms: glycerophospholipid breakdown; glycerophospholipid catabolism; glycerophospholipid degradation; phosphoglyceride catabolic process; phosphoglyceride catabolism
Parent terms: is a glycerophospholipid metabolic process; is a phospholipid catabolic process; is a glycerolipid catabolic process
